Disease: Graft Rejection
Species: Homo sapiens
Database: DisGeNET, all sources
UMLS: C0018129
Class: Organ or Tissue Function

Score 0.1 to 0.3 (47):
FASLG, ARRB1, ARRB2, CD4, CD40, CD40LG, CCR5, CSF1, CTLA4, DHODH, ECE1, GFER, GOT2, HLA-DQB1, HSPD1, IKBKB, IL2, IL5, IL7, CXCR2, IL10, IL13, IL15, IL17A, IL18,
KIT, LTA, MUC2, MUC4, MYC, NOS3, PDGFRB, PIN1, PSMB9, RELB, SPI1, TBXA2R, TLR2, TNF, TNFRSF1B, XDH, IL18BP, RAPGEF3, KLRK1, SLC5A7, PDGFD, HAVCR2
